Curated Gene Ontology annotations of one organism
Evidence codes: EXP inferred from experiment; IDA direct assay; ISS sequence or structural similarity

ilicicolin H biosynthetic process (biological process, GO:0140781)
- iccC (Cytochrome P450 monooxygenase iccC): acts upstream of or within, IDA PMID:30905148
- iccA (Hybrid PKS-NRPS synthetase iccA): involved in, IDA PMID:3010148; acts upstream of or within, IDA PMID:30905148
- iccB (Trans-enoyl reductase iccB): acts upstream of or within, IDA PMID:30905148
- iccE (NADH-dependent flavin oxidoreductase iccE): acts upstream of or within, IDA PMID:30905148
- iccD (S-adenosyl-L-methionine-dependent Diels-Alderase iccD): acts upstream of or within, IDA PMID:30905148

beta-D-glucose oxidase activity (molecular function, GO:0046562)
- gox (Glucose oxidase): enables, EXP PMID:14962046

cyclase activity (molecular function, GO:0009975)
- iccD: enables, IDA (part of ilicicolin H biosynthetic process; has input 3-[(2E,4E,8S,10E,12Z)-4,8-dimethyltetradeca-2,4,10,12-tetraenoyl]-4-hydroxy-5-(4-hydroxyphenyl)-1,2-dihydropyridin-2-one; has output 8-epi-ilicicolin H) PMID:30905148

non-ribosomal peptide synthetase activity (molecular function, GO:1904091)
- iccA: enables, IDA (part of ilicicolin H biosynthetic process; has input L-tyrosine; has output 1-octadecanoyl-2-(5Z,8Z,11Z,14Z,17Z-eicosapentaenoyl)-sn-glycero-3-phospho-D-myo-inositol(1-)) PMID:30905148

oxidoreductase activity (molecular function, GO:0016491)
- iccC: enables, IDA (part of ilicicolin H biosynthetic process; has input (2E,4E,8S,10E,12Z)-1-[(3E,5S)-5-[(4-hydroxyphenyl)methyl]-2,4-dioxopyrrolidin-3-ylidene]-4,8-dimethyltetradeca-2,4,10,12-tetraen-1-olate; has output 3-[(2E,4E,8S,10E,12Z)-4,8-dimethyltetradeca-2,4,10,12-tetraenoyl]-4-hydroxy-5-(4-hydroxyphenyl)-1,2-dihydropyridin-2-one) PMID:30905148
- iccA: enables, IDA (has input 1-octadecanoyl-2-(5Z,8Z,11Z,14Z,17Z-eicosapentaenoyl)-sn-glycero-3-phospho-D-myo-inositol(1-); has output (2E,4E,8S,10E,12Z)-1-[(3E,5S)-5-[(4-hydroxyphenyl)methyl]-2,4-dioxopyrrolidin-3-ylidene]-4,8-dimethyltetradeca-2,4,10,12-tetraen-1-olate) PMID:30905148

polyketide synthase activity (molecular function, GO:0016218)
- iccA: enables, IDA (part of ilicicolin H biosynthetic process; has input acetyl-CoA; has input S-adenosyl-L-methionine; has input malonyl-CoA) PMID:30905148

racemase and epimerase activity (molecular function, GO:0016854)
- iccE: enables, IDA (part of ilicicolin H biosynthetic process; has input 8-epi-ilicicolin H) PMID:30905148

cytoplasm (cellular component, GO:0005737)
- gox: located in, ISS

extracellular region (cellular component, GO:0005576)
- gox: located in, EXP PMID:14962046

Organism: Talaromyces variabilis
